Organism: Rattus norvegicus
Source: Rat Genome Database disease ontology annotations
Evidence codes: ISO sequence orthology

Genes annotated directly (1):
- Rpia: ISO from CTD; ISO from OMIM; ISO from ClinVar PMID:25741868

Disease: Ribose 5-Phosphate Isomerase Deficiency
Identifier: DOID:9005223
Synonyms: DEFICIENCY OF RIBOSE-5-PHOSPHATE ISOMERASE; Ribose-5-P isomerase deficiency; RPIA-RELATED CONDITION
Parent terms: is a polyneuropathy; is a carbohydrate metabolic disorder; is a Leukoencephalopathies
